# antigen processing and presentation via mhc class ib

Organism: Homo sapiens
Source: Harmonizome dataset GO Biological Process Annotations
Set type: biological process
Association: gene-biological process associations from curated gene annotations
Measurement: association by literature curation

The process in which an antigen-presenting cell expresses antigen (peptide or lipid) on its cell surface in association with an MHC class Ib protein complex. Class Ib here refers to non-classical class I molecules, such as those of the CD1 or HLA-E gene families. (Gene Ontology, GO_0002475)

Genes (11):
- ABCB5 (ATP binding cassette subfamily B member 5)
- AP3B1 (adaptor related protein complex 3 subunit beta 1)
- AP3D1 (adaptor related protein complex 3 subunit delta 1)
- B2M (beta-2-microglobulin)
- CD1A (CD1a molecule)
- CD1B (CD1b molecule)
- CD1C (CD1c molecule)
- CD1D (CD1d molecule)
- CD1E (CD1e molecule)
- HLA-E (major histocompatibility complex, class I, E)
- TAP2 (transporter 2, ATP binding cassette subfamily B member)

Link: http://amigo.geneontology.org/amigo/term/GO:0002475
